GO term: regulation of intracellular estrogen receptor signaling pathway
Species: Gallus gallus
Database: Gene Ontology annotations
Description: Any process that modulates the frequency, rate or extent of the activity of an intracellular estrogen receptor signaling pathway.
Identifier: GO:0033146
Synonyms: regulation of estrogen receptor signalling pathway
Parent terms: is a regulation of intracellular steroid hormone receptor signaling pathway
Regulates: regulates estrogen receptor signaling pathway
Child terms with annotated genes: negative regulation of intracellular estrogen receptor signaling pathway (6); positive regulation of intracellular estrogen receptor signaling pathway (4)
Aspect: biological process
Evidence codes: IEA electronic annotation

Genes annotated directly: involved in, IEA (6):
UBA5, UFSP2, UFM1, LATS1, UFL1, DDRGK1

Further genes annotated to more specific terms (10):
- BRCA1 (BRCA1 DNA repair associated)
- CDK12 (cyclin dependent kinase 12)
- CNOT1 (CCR4-NOT transcription complex subunit 1)
- CNOT9 (CCR4-NOT transcription complex subunit 9)
- FOXA1 (forkhead box A1)
- KMT2D (lysine methyltransferase 2D)
- PAK1 (p21 (RAC1) activated kinase 1)
- VPS18 (VPS18 core subunit of CORVET and HOPS complexes)
- WBP2 (WW domain binding protein 2)
- ZNF366 (zinc finger protein 366)
